dopamine binding (GO:0035240)
Rattus norvegicus, miEAA, GO Annotations indirect mature

microRNAs (1):
rno-let-7d-5p
